Organism: Homo sapiens
Source: Harmonizome dataset Kinase Library Serine Threonine Kinome Atlas
Set type: kinase
Association: substrate-kinase associations from high-thorughput phosphoproteomics data
Measurement: protein phosphorylation by PSPA

Genes (100):
STK4, EPS8L1, EPS8L2, IDH2, IDH1, PLEC, GCLM, SELPLG, PTMA, SRSF1, SHC1, PKP4, C11orf52, UTP15, EPS8, CCDC85C, CCT3, RAF1, ARHGAP32, TTN, LRCH2, DAPP1, LUC7L2, ZBTB48, GTF3C2,
AFDN, SCAMP4, ZMYM3, ATRIP, KCNQ2, KCNQ3, MYH2, MYH1, MYH9, PRRC2B, ARVCF, FRMD4B, METAP2, BMPR2, HSP90AB1, CDK1, SNRK, ANLN, MYH13, SLC12A5, STK26, MTSS1, GMPS, TTC7A, GIPC1,
UFD1, DSP, NOSIP, PGK2, PGK1, RPL4, DKC1, RACK1, SYNM, PNP, MET, DST, RICTOR, DYNLT1, CLINT1, KCNA5, RASA1, ABLIM1, MARK2, TPD52L2, C8orf33, CYTH2, CALCOCO2, FERMT3, RASGEF1A,
HSPB1, WAC, ARHGEF26, FTSJ1, ZAP70, RAPH1, CDK16, CDK17, ASPSCR1, PYM1, SMCR8, FXYD1, RBM15B, MAP4K2, PDCD11, CARD9, CTNND1, CGN, PLEKHH1, TGM1, RBM8A, BRAF, TARDBP, MAP4K3, STK3

Gene list: MEKK2
mitogen-activated protein kinase kinase kinase 2. The protein encoded by this gene is a member of serine/threonine protein kinase family. This kinase preferentially activates other kinases involved in the MAP kinase signaling pathway. This kinase has been shown to directly phosphorylate and activate Ikappa B kinases, and thus plays a role in NF-kappa B signaling pathway. This kinase has also been found to bind and activate protein kinase C-related kinase 2, which suggests its involvement in a regulated signaling process. [provided by RefSeq, Jul 2008] (NCBI Entrez Gene Database, 10746)
